autosomal dominant nonsyndromic deafness 5
Homo sapiens, Alliance of Genome Resources disease annotations

An autosomal dominant nonsyndromic deafness that is characterized by postlingual onset in the first decade of life and high frequency progressive hearing loss, and has material basis in heterozygous mutation in the gasdermin E (GSDME) gene on chromosome 7p15.

Identifier: DOID:0110575
Synonyms: autosomal dominant deafness 5; AUTOSOMAL DOMINANT NONSYNDROMIC HEARING LOSS 5; DFNA5; GSDME-RELATED CONDITION
Parent terms: is a autosomal dominant nonsyndromic deafness
Evidence codes: IAGP association of genotype and phenotype

Associated genes (1):
- GSDME (gasdermin E): implicated, IAGP
